Organism: Homo sapiens
Source: SMPDB, Enrichment Map gene sets

Genes (10):
- HADHB (hydroxyacyl-CoA dehydrogenase trifunctional multienzyme complex subunit beta)
- ACADL (acyl-CoA dehydrogenase long chain)
- HADHA (hydroxyacyl-CoA dehydrogenase trifunctional multienzyme complex subunit alpha)
- CPT2 (carnitine palmitoyltransferase 2)
- HADH (hydroxyacyl-CoA dehydrogenase)
- ACAA2 (acetyl-CoA acyltransferase 2)
- ECHS1 (enoyl-CoA hydratase, short chain 1)
- ACSL1 (acyl-CoA synthetase long chain family member 1)
- SLC25A20 (solute carrier family 25 member 20)
- CPT1A (carnitine palmitoyltransferase 1A)

Pathway: Mitochondrial Beta-Oxidation of Long Chain Saturated Fatty Acids
Identifier: SMP0000482
